hsa-miR-3189-5p
Homo sapiens, Harmonizome dataset TargetScan Predicted Nonconserved microRNA Targets

Link: http://www.targetscan.org/cgi-bin/targetscan/vert_70/targetscan.cgi?mirg=hsa-miR-3189-5p
Set type: microRNA
Association: target gene-microRNA associations predicted using nonconserved miRNA seed sequences
Measurement: association by computational motif search

Genes (468):
FCRL2, ZNF619, SRR, DEFB132, PTGES3, FLJ44635, ARMC7, FAM43A, LOC389831, FCER2, RBL1, RUMY2, AARSD1, EDEM1, IL6R, MTNAP1, AMPH, RUMY1, DNALI1, HTN1, HIVEP1, DMRTC1, RUMY4, ZNF3, DMRTC1B,
OGDHL, GHITM, TNFRSF10D, ENTHD1, MPPED2, NFATC4, IGSF22, MKRN2, HIRA, LAIR1, FGR, ITGB3, SLC35A3, MON1B, TSHR, RHO, LEPROTL1, PIWIL3, DNASE1L1, TBC1D8, TSHZ1, KLHL42, FCMR, UBTF, EDA2R,
CXCL13, NEUROD6, CTTNBP2, ZBTB33, QPRT, COX15, BTN3A2, ARL6IP6, ZNF835, CACHD1, BBOF1, CFAP97D1, TAF2, TASP1, PKD2, NFKBIE, IL17A, DUSP1, PCTP, CD59, LSG1, RBM38, KCNJ9, HLA-DRA, WDR33,
SLC38A12, VIT, WDFY3, PRRG4, MPZL1, TMEM198, TAB1, TRAF4, SLC33A1, RNF187, ITSN1, KCNJ5, GMPR2, BORA, BCCIP, TSPAN17, RPS6KA5, NEIL2, KRTAP10-6, RETREG3, LPIN3, JPT2, SLC17A7, GBP2, JUP,
WFIKKN2, ERG, SNX8, GP1BB, SPTBN4, IKBKE, BRD2, PLD1, ZNF585B, THOP1, FUS, CERT1, ZNF740, ADO, FGF23, PLAAT5, GNAI3, BMF, SLC66A2, SIRPB2, PNCK, AIDA, MYO1E, PPP2R2C, POLR3H,
RNASE12, GCH1, CIPC, GJB2, MIDEAS, DPCD, RASGRP1, MAST3, INTS3, ZNF711, BST2, KIAA1328, ADIPOR1, PTPRU, XPO6, FEZ1, SLC24A3, PUSL1, IRS2, CALM3, MFRP, PTPN5, TOR1AIP2, TP53I3, SAR1A,
AKAP12, BTN3A3, BOK, FOXJ1, PITX2, C1QTNF5, EZH1, NR2C2AP, STAB1, NRXN3, PYGO2, CEACAM19, MYLK2, C1orf159, TFAP2E, STX11, TMEM18, URGCP, SFMBT1, NRCAM, CD86, DAG1, CBX6, LSM8, DNAJB8,
AP4S1, KIF3C, A4GALT, AGFG2, HYCC1, ZNF510, IKBKB, ZBTB47, KLHL41, MRPL51, CYLD, CDC7, SLC40A1, LDLRAD2, CMPK1, TMEM236, KANSL1, HES7, SLC6A19, NGB, DPY19L4, SNAI3, VAMP1, DCAF11, TCF3,
ETV7, EXOC3-AS1, MSRB1, MRPL22, MAFF, B3GNT3, DHFR, MAGEB6, HCAR1, RGS3, PCBP4, APBA1, RNF121, MYO5B, TRAK1, HSPA9, LRATD1, SEMA4F, TMUB2, MMD2, SLC46A1, BAHD1, SHOC2, MRFAP1L1, DPY19L1,
FAAH, CCND1, IMMP2L, ZFP90, ZNF48, RELT, IGF2R, SNU13, ANKS1A, ATF7, HEMK2, ABLIM2, HS1BP3, LINC02915, COL3A1, HCP5, USP45, NEDD9, METTL4, INTS6, GANC, PTAFR, FBXO36, ME3, CIAPIN1,
RBBP9, PPM1F, NDRG1, KIAA1671, TLX1NB, TOP3A, HSD17B12, SH3YL1, GART, F2RL2, SELENON, ARNT, KATNAL2, EHHADH, NHLRC2, ELK1, FKBP5, HTR7, LRRC10B, AATF, C2orf72, ZNF576, OPN3, HTRA3, EIPR1,
CAPRIN1, FAM86B1, TMEM44, SMIM14, TMEM254, ZNF652, MGMT, ADIPOR2, LCNL1, ENGASE, FAN1, DHH, GATAD1, MDGA2, CYB5R1, ZNF333, PSMB11, FNDC10, DHFR2, MFHAS1, TIMMDC1, LY6G6C, TMPO, SPRN, KIAA1549L,
MCTS1, SYT2, JMJD8, PRC1, PRCP, TRAF7, PARD3B, CCPG1, WNT3A, GPBP1L1, EXOC6, ASH1L, TGFBI, ITPRID2, GPR45, SEMA3F, XRRA1, VWA1, MAGI1, THBD, ASB4, DCDC2, KSR1, STMP1, ZNF697,
TMPRSS2, IVD, GEN1, MACC1, ARSB, IPCEF1, ZNF341, SLC39A7, SLITRK5, NEU3, PRAF2, CYP11B2, GHR, SERPINA5, WNK2, SPTA1, ZSCAN12, PLEKHB2, WDR45, TVP23A, CMTM4, BCDIN3D, MAGEB3, MTM1, FIBIN,
GOLM1, KLHL25, EGLN3, MTRNR2L1, GLE1, SIK2, MEGF8, NUDT3, RPS10-NUDT3, KIF3B, PACC1, SERPINA1, ADAMTS19, RUNX3, TNFSF8, TPCN1, HBP1, HLA-DPB1, CFH, RAG1, DHDDS, CATIP, TMEM164, KGD4, MIGA2,
GPKOW, SLC38A7, CISH, CSRNP1, CASKIN1, WDR44, LHFPL1, FAM111B, RECQL5, TGFB3, DNAJC24, CRB3, MST1R, CASK, INCENP, C1orf216, NTRK3, JPH3, SMIM43, SLC6A7, CIAO1, NELL2, OGFOD2, ARFGEF3, TAB2,
SPON2, ALAD, FARS2, MSL3, MSN, MRPS35, DAAM2, PSMA4, TSHZ2, PACS2, UBA6, CCNF, SUMF2, SPHKAP, CHP2, ARL13B, ZSCAN31, ORMDL2, GALNT14, NAIP, TNFRSF19, RNFT2, WDFY1, KIRREL2, MME,
RER1, FUZ, DTHD1, COG5, IGF1R, PBX2, TRERF1, PRSS23, C1GALT1C1, TRPC1, WNT8B, YWHAZ, SRP68, TTLL3, FAM89A, TRAM1, C22orf39, CDKN1A, CPLX2, RITA1, SLC9A9, GPR61, HHATL, ONECUT2, TBC1D23,
TMCC3, ZNF212, ABL1, CPA3, ARMCX3, LCP2, CSF1, TSPAN9, PRSS45P, OTUD7B, SIX1, TEAD3, PPP4R4, VDR, KLK2, TRIM26, SMIM9, C22orf46P
